# P-type magnesium transporter activity

Organism: Macaca mulatta
Source: Gene Ontology annotations
Aspect: molecular function
Evidence codes: IBA biological aspect of ancestor; IEA electronic annotation

Enables the transfer of a solute or solutes from one side of a membrane to the other according to the reaction: ATP + H2O + Mg2+(out) = ADP + phosphate + Mg2+(in).

Genes annotated directly (1):
- TMEM94 (transmembrane protein 94): enables, IEA; IBA

Identifier: GO:0015444
Synonyms: magnesium importing ATPase activity
Parent terms: is a magnesium ion transmembrane transporter activity; is a P-type ion transporter activity; is a ATPase-coupled monoatomic cation transmembrane transporter activity
